response to light intensity
Dictyostelium discoideum, Gene Ontology annotations

Any process that results in a change in state or activity of a cell or an organism (in terms of movement, secretion, enzyme production, gene expression, etc.) as a result of a light intensity stimulus.

Identifier: GO:0009642
Parent terms: is a response to light stimulus
Aspect: biological process
Evidence codes: HEP high-throughput expression pattern

Genes annotated directly (13):
- ecmF (cellulose-binding domain-containing protein): acts upstream of or within, HEP (happens during sorocarp development) PMID:41057014
- rasD (Ras GTPase): acts upstream of or within, HEP PMID:41057014
- carB (G-protein-coupled receptor): acts upstream of or within, HEP PMID:41057014
- staA (cellulose-binding domain-containing protein): acts upstream of or within, HEP (happens during sorocarp development) PMID:41057014
- tgrC1 (IPT/TIG domain-containing protein): acts upstream of or within, HEP PMID:41057014
- acrA (adenylate cyclase): acts upstream of or within, HEP PMID:41057014
- gbfA (G-box binding factor): acts upstream of or within, HEP PMID:41057014
- DDB_G0283453 (hypothetical protein): acts upstream of or within, HEP (happens during sorocarp development) PMID:41057014
- racL (Rho GTPase): acts upstream of or within, HEP PMID:41057014
- abpC (actin binding protein): acts upstream of or within, HEP PMID:41057014
- ecmB (extracellular matrix protein ST310): acts upstream of or within, HEP (happens during sorocarp development) PMID:41057014
- forF (actin binding protein): acts upstream of or within, HEP (happens during sorocarp development) PMID:41057014
- ecmA (extracellular matrix protein ST430): acts upstream of or within, HEP (happens during sorocarp development) PMID:41057014
